# anterograde synaptic vesicle transport

Organism: Mus musculus
Source: Gene Ontology annotations
Aspect: biological process
Evidence codes: IBA biological aspect of ancestor; IDA direct assay; IEA electronic annotation; IMP mutant phenotype

The directed movement of synaptic vesicle along axonal microtubules from the cell body to the presynapse.

Genes annotated directly (19):
- Ap3b1 (adaptor-related protein complex 3, beta 1 subunit): involved in, IMP PMID:21998198; IBA; IEA
- Ap3b2 (adaptor-related protein complex 3, beta 2 subunit): involved in, IMP PMID:21998198; IBA; IEA
- Ap3d1 (adaptor-related protein complex 3, delta 1 subunit): involved in, IMP PMID:21998198; IBA
- Ap3m1 (adaptor-related protein complex 3, mu 1 subunit): involved in, IMP PMID:21998198
- Ap3m2 (adaptor-related protein complex 3, mu 2 subunit): involved in, IMP PMID:21998198
- Ap3s1 (adaptor-related protein complex 3, sigma 1 subunit): involved in, IMP PMID:21998198; IEA
- Ap3s2 (adaptor-related protein complex 3, sigma 2 subunit): involved in, IMP PMID:21998198; IEA
- Bloc1s1 (biogenesis of lysosomal organelles complex-1, subunit 1): involved in, IMP PMID:21998198
- Bloc1s2 (biogenesis of lysosomal organelles complex-1, subunit 2): involved in, IMP PMID:21998198
- Bloc1s3 (biogenesis of lysosomal organelles complex-1, subunit 3): involved in, IMP PMID:21998198; IBA
- Bloc1s4 (biogenesis of lysosomal organelles complex-1, subunit 4, cappuccino): involved in, IMP PMID:21998198
- Bloc1s5 (biogenesis of lysosomal organelles complex-1, subunit 5, muted): involved in, IMP PMID:21998198; IBA
- Bloc1s6 (biogenesis of lysosomal organelles complex-1, subunit 6, pallidin): involved in, IMP PMID:21998198
- Dtnbp1 (dystrobrevin binding protein 1): involved in, IMP PMID:21998198; IBA
- Kif1a (kinesin family member 1A): involved in, IDA PMID:7539720; IEA
- Kif1b (kinesin family member 1B): involved in, IMP PMID:11389829; IEA
- Madd (MAP-kinase activating death domain): involved in, IDA (occurs in hippocampal formation) PMID:18849981; IMP (occurs in hippocampal formation) PMID:18849981
- Snapin (SNAP-associated protein): involved in, IMP PMID:21998198
- Trim46 (tripartite motif-containing 46): acts upstream of or within, IMP PMID:26671463 | involved in, IBA

Identifier: GO:0048490
Synonyms: anterograde axonal transport of synaptic vesicle
Parent terms: is a anterograde axonal transport; is a synaptic vesicle transport along microtubule
